kat5
Homo sapiens, Harmonizome dataset GeneRIF Biological Term Annotations

K(lysine) acetyltransferase 5. The protein encoded by this gene belongs to the MYST family of histone acetyl transferases (HATs) and was originally isolated as an HIV-1 TAT-interactive protein. HATs play important roles in regulating chromatin remodeling, transcription and other nuclear processes by acetylating histone and nonhistone proteins. This protein is a histone acetylase that has a role in DNA repair and apoptosis and is thought to play an important role in signal transduction. Alternative splicing of this gene results in multiple transcript variants. [provided by RefSeq, Jul 2008] (NCBI Entrez Gene Database, 10524)

Set type: biological term
Association: gene-biological term associations from literature-supported statements describing functions of genes
Measurement: association by literature curation

Genes (7):
ATM, CASP9, ING5, KAT5, KAT6B, MAPK14, TP53
